# o-glycan processing

Organism: Homo sapiens
Source: Harmonizome dataset GO Biological Process Annotations 2015
Set type: biological process

The stepwise addition of carbohydrate or carbohydrate derivative residues to the initially added O-linked residue (usually GalNAc) to form a core O-glycan structure. (Gene Ontology, GO_0016266)

Genes (50):
GXYLT2, GALNT8, B3GNT4, POFUT1, MUCL1, ST6GAL1, B3GNT6, MUC5B, MUC15, MUC21, ST3GAL1, GALNT3, MUC4, GALNT5, B3GNT8, ST3GAL3, B3GNT5, ST6GALNAC2, GALNT7, GALNT14, B3GNT2, ST6GALNAC4, GALNT9, MUC1, GALNT15,
MUC13, B3GNT3, B3GNT7, MUC16, GALNT6, GALNT2, ST3GAL4, GCNT3, C1GALT1, GCNT1, GALNT12, ST3GAL2, GALNT10, MUC6, GCNT4, GXYLT1, GALNT13, GALNT1, MUC17, MUC7, B4GALT5, GALNT11, MUC20, C1GALT1C1, MUC2

Link: http://amigo.geneontology.org/amigo/term/GO:0016266
